Panel: Hyperparathyroidism
Species: Homo sapiens
Database: PanelApp Australia gene panels (green: diagnostic grade; amber: borderline; red: low evidence)
Description: This panel contains genes associated with primary hyperparathyroidism (and includes some cancer predisposition disorders). It includes genes from the Genomics England PanelApp 'familial hyperparathyroidism or hypocalciuric hypercalcaemia' panel V3.6.
Parent terms: is a Endocrine disorders

Genes on the panel (6):
- CASR (calcium sensing receptor): green, (both monoallelic and biallelic; Neonatal severe primary hyperparathyroidism, MONDO:0009397)
- CDC73 (cell division cycle 73): green, (monoallelic; Hyperparathyroidism-jaw tumour syndrome, MIM# 145001; Hyperparathyroidism, familial primary, MIM# 145000) PMID:12434154
- CDKN1B (cyclin dependent kinase inhibitor 1B): green, (monoallelic; Multiple endocrine neoplasia type 4, MEN4, OMIM #610755) PMID:24819502 PMID:17030811
- GCM2 (GCM transcription factor 2): green, (monoallelic; Hyperparathyroidism 4, OMIM #617343) PMID:27745835
- MEN1 (menin 1): green, (monoallelic; Multiple endocrine neoplasia 1 MIM#131100)
- RET (ret proto-oncogene): green, (monoallelic; Multiple endocrine neoplasia IIA, MIM# 171400; Multiple endocrine neoplasia IIB, MIM# 162300)
